# positive regulation of sulfur utilization

Organism: Escherichia coli K-12
Source: Gene Ontology annotations
Aspect: biological process
Evidence codes: IDA direct assay

Any process that activates or increases the frequency, rate or extent of sulfur utilization.

Genes annotated directly (1):
- cbl (DNA-binding transcriptional activator Cbl): acts upstream of or within, IDA PMID:10506196

Identifier: GO:0045883
Synonyms: positive regulation of sulphur utilization; up regulation of sulfur utilization; up-regulation of sulfur utilization; upregulation of sulfur utilization
Parent terms: is a regulation of sulfur utilization; is a positive regulation of response to nutrient levels
Regulates: positively regulates sulfur utilization
